Organism: Homo sapiens
Source: Harmonizome dataset GeneRIF Biological Term Annotations
Set type: biological term
Association: gene-biological term associations from literature-supported statements describing functions of genes
Measurement: association by literature curation

Genes (2137):
CASP1, ANO1, THY1, SRSF3, PAEP, SLC40A1, ACTG1, P2RY2, CHIA, PKP2, CTNNBIP1, PRDX6, LEPR, F3, MMP2, CTSL, MYO9B, E2F1, CCL11, CDH1, MIR489, POU4F3, STRAP, CRYAB, EPX,
CAPG, MAP3K7, NCOA4, TNFSF13B, BBC3, IFNA1, FMR1, SLC22A5, TMOD3, CYP1A1, STS, MYO5B, ELANE, SIGIRR, A4GALT, SOX9, NOX4, SLCO3A1, OCLN, MIR145, EPB41, IGFBP2, RAB4A, MIR221, PER2,
ATP2B1, MIR328, XRCC6, MAPK9, MIR506, RAMP3, MUC16, CISD2, KCNA3, IQCB1, FHIT, TP73, ACLY, CCND3, MAPK13, IL4R, MEF2B, SLC23A1, PICK1, CCN5, IFNAR1, ITGAV, P2RY11, ELOC, IVL,
TGM2, PTPN14, BDKRB1, CRLF1, DDB1, NFKBIA, FOXF1, GATA3, KCNK5, HP, BST2, SLC22A8, GSTM1, TRAF2, PRMT1, GHRL, BNC2, CXADR, MUC17, ZFP42, MEIS1, CLCA1, SEPTIN7, TPT1, GPRC5A,
AXL, ST14, TAAR4P, HRAS, CFL1, EIF3A, MYB, CTNNA1, BACE1, PDPK1, PRRX1, SYMPK, CBLL1, MED22, FSTL3, IRAK3, ORAI1, IL6, CDC25A, S100A7, FOXP3, NRP1, MERTK, AQP3, ANXA4,
LACRT, LIN28B, MXD1, ASAH1, WASF1, ONECUT1, PTPN2, PLA2G6, SLC16A9, MPP1, BRMS1, TRAF6, MIR1-1, IL1R2, CD55, NOS1, MPO, KLK6, TRAF3IP2, CRYAA, TLR9, LCK, RHOC, SP1, H19,
JAK1, TGFB3, IL31RA, RB1, SPRY2, MYO1A, PTEN, KRT17, CLCN3, MIR194-1, PGRMC1, SLC5A1, MAPK14, MIR490, IL7, RAD51, FLT1, PRSS8, ANOS1, ITGAE, IL13, FNBP1L, ICAM1, PIGR, F2,
NRAS, CRTC2, PLD2, HNRNPAB, GRM1, KCND1, GSTT1, IQGAP1, PLK3, BRAF, LTBP1, DAB2IP, ACE, FERMT1, C1GALT1, CCL18, JAG1, GDF15, BAG1, PTN, PTPRU, KLF6, SLC9A1, FAP, SOD1,
SCNN1D, NFATC1, DLL1, IL12B, MTNR1A, CASP14, KRT10, RNF111, SLC2A3, SOX2, TBX2, PKD2, RTN4, LLGL2, TRPV1, SFPQ, IL2, BEST4, RAB13, ST7, CD40LG, TRIM37, MYC, SDC1, FERMT3,
NPSR1, PRDX3, BMP2, SNW1, CEACAM6, ERCC5, IL17RD, ERGIC3, GRK2, TRPV2, ROMO1, SCRIB, THBS1, CDX1, ERBB4, SLC19A3, GRHL2, EGFR, ALDH3A1, TOB1, WNT5B, ESR1, SYT13, NR5A1, ERP29,
BCR, TCEA1, MUC8, MIR200C, ATG12, CLASP1, ADD2, VHL, KLK5, SFTPB, PTGS1, CHAT, HSPB1, HDAC2, CDX2, IGF1R, TNFRSF1B, P2RY6, PRKCA, FXYD2, RUNX3, ERG, CHSY1, CSF2, FOXN1,
MMP11, APEX1, CA12, SKI, HSP90B1, EGR1, PANX1, HMOX1, MIR491, TK1, CSN2, CDA, PRDX2, HLA-DRB1, CTNND1, RAB11FIP2, CCN1, USP8, KRT71, CSF3, TACSTD2, DBN1, PCDH1, LUCAT1, FRMPD2,
AGT, DGCR8, CXCR1, STIP1, MIR222, LAMA3, ALDH1A1, PRDX5, HAS1, ASMT, OVGP1, ITGA1, GAPDH, GJB2, OAS1, MAGED1, PTK2B, MMP7, SRD5A1, GLI1, SPI1, FHL2, HLA-B, ZEB2, PROC,
RPH3AL, CCL17, PTGS2, CLASP2, SRD5A2, ILK, ASGR2, MMP13, ANGPT1, PRKCQ, MKI67, ENTPD1, MMP15, LY96, AGO2, SLC5A5, BMPR1B, NOD1, HNRNPA2B1, CMTM8, INPP4B, ZMIZ1, CREB1, ESRRB, MIR18B,
MIR10B, ACKR2, IL33, XDH, BNIP3, MPP7, RBM3, MICA, OLIG2, SLC43A2, GKN1, IRF6, ENG, DDX3X, IRF1, MPDZ, CD46, WWP1, AKAP9, DSG1, PGF, TAB2, ADIPOR2, NEDD4L, CPEB1,
BMF, SELENOS, SST, MIR24-2, DROSHA, ZEB1, CLIC4, MIR101-2, SOCS4, MAP3K1, ACTR3, RELT, HYAL2, ADRA1A, PIK3CG, MAVS, TGFB2, ACTA2, GSTP1, CLDN4, DEFB103A, AKT2, TNC, SLC11A2, CD226,
FGFR3, FOXA2, SPTBN1, NFX1, PRDX4, PRKAA1, GCNT1, PDZD11, SEC63, GMNN, SMAD2, UCN2, NLRX1, IRF7, MAP2K1, BRD7, UCHL1, KRT15, TNFRSF12A, SELENBP1, MUC6, MICALL2, BCL2, BEST2, NPR2,
CSF1R, PLEC, MMP24, PNN, GPBAR1, RNF2, ITGA9, INTS12, HNRNPC, TNF, DKC1, MIR129-2, CASR, MFGE8, DPYD, AIMP1, SFTPA2, CMA1, DPP4, DEFA5, CALR, DOK1, MRC1, PDGFRB, KCNK2,
PLAU, LUM, INSL3, MAPK1, MSLN, AKR1B1, AGER, HSPA1A, FOXE3, TXNRD1, MYH10, EDNRA, VCAM1, CDH8, DEFB104A, DKK1, TP63, PAK4, COX6C, CYFIP1, IL1B, LRP2, PAX8, ATF6, DNM2,
CDH16, CRTAM, SATB1, STAG3, CTSD, LOX, TUBA1B, SKP2, SLC29A4, DTL, STAT6, ICOSLG, SERPINE2, APOD, NKX2-1, TCF3, TIMP2, SERPINC1, PLAGL2, NPR3, RCAN1, S100A6, KHDRBS1, GJA1, RARB,
CDK6, PRNP, NGF, RIPK2, VDAC1, TFF3, NRG1, MIR193A, PDZK1, ICA1, MAPK7, CASP8, TFAP4, SEC31A, MAPK3, CDH5, CRP, WNT3A, RHOB, TMPRSS11B, DNAH5, TLR8, HAMP, FOXM1, ARHGEF6,
MMP9, HES1, TNFSF12, CENPA, BCL2L10, NHERF2, GH1, IL17RB, CFLAR, CDKN1C, NCF1C, HSF1, ERCC2, CCR6, LGALS7, ITGA8, FOXO3, MIR4276, MIR484, DAPK2, COL6A1, STMN1, CLDN1, NUTM1, MAP2K6,
TRPA1, IL32, HLA-G, VAMP3, HSPA5, CHRNA9, TYMP, MDM2, PLAUR, RETNLB, VIL1, RARRES2, PARD6A, ADM, CLDN3, INHBA, ADAM10, ELF4, NOX1, PDCD1, BIRC2, HSD3B2, CNR1, MTA3, IGFBP7,
XPO1, IL10, JUNB, XIAP, CD14, KEAP1, REL, IL10RA, DDC, S100A12, CCNA1, NR2F2, BIRC6, LST1, SIRT6, SULF1, HRH2, KCNK3, CASP9, DHODH, CEBPD, TNFAIP6, GZMB, KCNK1, IL11,
SERPINB5, PAK2, PTPN11, KPNA2, PDGFB, ADCY6, KCNK10, PTGIR, MAGEA4, TRPC4, CAMLG, RALA, AQP10, MC1R, CHEK2, LEAP2, PLCG1, TAC1, ECM1, PLAT, PIK3CA, DUOX2, OPTN, NOD2, FGD4,
PRKD1, FFAR2, SNRPE, ELK1, ABCC5, ERCC4, CCR4, TGFA, ELF1, JAK2, MUC4, COL3A1, MIR135A1, ASAP1, TAAR7P, FGF9, MEN1, TACC1, KLF5, CHRM1, KRT1, MGAT3, GAS5, TYMS, ADCY8,
TLR4, THBD, CDC14B, EPO, TYK2, LIFR, ABCC1, L1CAM, SLC19A1, CCKBR, TRA2B, TLR5, AKR1C1, RREB1, TRPV5, CFP, MIR200B, COL18A1, SCGB3A1, IGF2BP1, ANG, PINX1, DSG2, CREB3L1, PKHD1,
CD59, MMP10, TWIST2, IL22, APP, FASLG, CORO1C, TPSAB1, TARBP1, RND3, BAX, PROM1, CYP27B1, RALB, PON1, CILK1, PRKD2, MIR642A, TTC7A, IFIH1, WNT3, MIR217, MYOF, ALCAM, LGALS9,
HNF4A, CKB, SCGB3A2, NCOA1, PPARG, CYP19A1, TNFSF13, SFRP4, PXN, DLG1, REG4, CCL24, IL27, RIPK1, ARHGEF1, CSNK2B, RASSF1, TLE1, BNC1, GDF2, EEF1A1, PDE4A, CAV2, CXCL5, AQP8,
PRMT5, OPCML, DEFB103B, CIAPIN1, CTAG1B, HUS1, CDH2, SGK1, CALB2, EGR2, KRT7, KDM1A, ABCB11, C5, TBX21, PPP2CA, RFX2, IFNL1, AURKA, RNF5, MUC5AC, NUMA1, HYAL1, PPARD, NUCB2,
NDRG1, NR3C1, RRAS, KLF8, HOXB13, CCR3, SERPINF2, F11R, STK39, NFE2L2, CD8A, AURKB, FFAR3, ADIPOR1, IL1A, CTCFL, CKS2, SYT1, CFH, ARMCX1, CLEC7A, BEST1, CAMK2D, SPINT1, SCGB1A1,
ELN, RAB8A, DEK, PLEKHG6, EIF3K, APC, TNFRSF11A, KL, H6PD, LAMB3, S100A10, S1PR3, SLC5A7, IL4, MIR92B, FGF18, PPHLN1, RAB6C, CUX1, CCL28, AGTR2, ITGB2, BRCA2, DELEC1, KITLG,
ADAM15, NAPA, ATP7A, XRCC2, ABCC4, CHRNA3, MED1, MTDH, ESRRG, POMC, ASIC3, UBE3A, DEFB1, EIF2AK2, PLG, IL33R, GBP3, LEP, IL22RA1, MIR17, WFDC2, FOXO1, SLC26A4, AGR2, MCOLN1,
TRPV6, PRKAB1, GHR, IGFBP3, YWHAZ, KIR2DL2, IL12A, CD151, MAP2K3, MIR23B, DLX4, ORMDL3, NT5E, TGFBI, KLK3, DCK, TNFRSF13C, SLC9A2, CLDN2, IFNB1, FSHR, LRP1, STAT5B, SOCS1, MYO6,
AQP2, PTGER4, GPR39, PBLD, MX1, TAAR6, KRT12, ESR2, KRT18, PRSS50, MIR27B, GSN, SLC51A, DUOX1, NCOA3, SULT1A3, IL5, UBE2I, VEGFB, P2RY14, PTP4A3, RAPGEF2, IGDCC4, TAAR2, SERPINA5,
SLC4A1, LCN2, IGF1, TAGLN, H2AX, ABCB1, NFIC, NLRP2, DIAPH3, SMPD1, INS, SLC5A8, F7, PRKCZ, IRS1, CD209, TRPM3, TPM1, BMP4, GLP1R, UBD, S100A7A, MIR378A, HMGA2, LAMP1,
TRAF3, KRT3, ROCK2, FUT1, MIR519A1, HOXC13, PYGO2, AQP5, DAXX, CARD10, NOTCH4, KLF10, CRB3, CGN, GNL3, CFB, SPRR3, MSX2, SMAD3, NFKB1, RAPGEF3, PDPN, PRDM2, KLK7, MSN,
GRHL1, SLC22A4, FOXL2, SNAI2, PRKG2, NQO1, CTCF, DICER1, RARG, SERBP1, CDKN1B, RELA, BCO1, MLH1, KIT, PLA2G4C, DUSP1, KLF11, SMAD7, LEF1, RACK1, CAPN1, HNRNPM, EBAG9, KRT8,
NOL3, CREBBP, CCND1, CD24, TIAM1, PDCD4, CCN4, GPX4, RAB25, RHCG, IGF2BP3, APBA3, TNFAIP8, SLC19A2, CXCR3, TXN, ANTXR1, CALCA, WNT1, CCL5, EZR, KLC2, GGT1, P2RY1, TSC22D3,
SLC4A4, ITGAM, ENAH, CTAG2, F9, IFITM3, YBX3, KAT8, MIR503, IFI16, DSP, TBK1, KRAS, POU5F1, CCNE1, BIRC5, FABP5, SGK3, ERCC1, SPHK1, PRKRA, VCAN, GSK3A, CSNK2A1, TPM2,
LRAT, GSK3B, AXIN1, SH3BP1, DEAF1, NRF1, KLK2, HLA-DRB5, AKR1C2, HNF1B, MAGT1, GZMA, NKD2, NEDD4, HMGB1, MIR203A, PTGES, MIRLET7I, CXCR6, HLA-DQA1, ROBO3, SLC51B, MT2A, MAPRE2, BTG3,
ADIPOQ, TGFBR3, FOXA1, ATP1B1, MAD2L1, PLEKHA8, PTAFR, LAYN, CA9, CLU, ITGB8, ACTB, CD86, ABCC2, S100A8, YES1, RUNX2, ASPM, TINF2, FGFR2, TNFRSF10A, HPSE, DLG5, MIR208A, CST6,
DST, PARD6B, TST, XPC, TERF2IP, FLOT2, BECN1, EMP1, MIR200A, MVP, SIGLEC9, MIR24-1, CCL26, PEBP1, ETS1, GRN, MIR146A, E2F4, MME, SLC35D2, EPHB3, ITGB4, MGA, MUC5B, CD80,
SLC2A1, PTK6, SOX4, WASF2, CHRNB2, FLT4, RAB11FIP5, BMI1, EGF, TOLLIP, HSPB2, PBX1, MIF, HMMR, NSMAF, ACVR1, SLC26A6, APOL2, OXTR, ITGB7, KLF2, PLCD3, NFAT5, SYN1, SIX1,
HSPA4, MIR30A, CNTF, AANAT, KHSRP, MSMB, BAIAP2, GNAQ, BAD, LHCGR, NHERF1, IL1R1, PPP1R14B, AR, AICDA, TEP1, TUBB3, EXOC7, LMTK2, EDN1, MPZL2, ARRB1, IKBKE, TNFSF10, BHLHA15,
LCP1, GIT1, P2RX7, RUNX1, SYK, NR3C2, IL11RA, SND1, EGLN1, XBP1, IGFBP4, PRDX1, ALDH2, CLCA2, AVPR2, NCALD, FPR2, FLG, MAPK8, SH3GLB1, CYP4F8, RAP1GAP, CXCL12, PAK5, SAA1,
SPRR2A, VTCN1, PDLIM2, RPS6KA3, NTRK1, BCAM, INHBC, TJP2, REPIN1, SEMA3A, ANXA1, SLC6A4, TAAR9, FUBP1, CLMP, SLC39A6, FLG2, BMPR1A, ADAM12, SLC2A2, TFDP2, SIK1, CD2AP, FCGRT, ITGB1,
EPOR, TMPRSS3, HAS2, HOXD9, FURIN, HSP90AB1, MAGED2, NEUROD1, HLA-DPB1, SFTPC, SPTBN2, IGFBP5, HERC2, ECRG4, PPP1R13L, ZBTB7B, PDCD6, STEAP1, NAPEPLD, KLRK1, RELL1, KLF4, VDR, NPHP1, PLA2G4A,
MIR191, SLAMF1, XRCC1, ARHGEF18, HORMAD1, TAAR3P, MUC2, IFIT3, DIABLO, PRTN3, SLC4A2, RASSF2, SAA2, CEACAM1, PCSK1, DAB2, CARD8, PALS1, ADAM17, BCL3, ANGPTL1, IL15, SLC16A1, CCL8, BDKRB2,
SFN, PLAG1, RHOA, PIN1, KLK10, IRF5, ANGPT2, TNFAIP3, NDFIP2, PDGFRA, CDH3, EPCAM, CALCB, PLA2G2D, DMKN, MIR100, MARVELD3, VEGFD, HFE, CCN2, ITGA5, MMP16, MAPKAP1, SMAD4, HLA-C,
GPR15, GPER1, MIR192, NMB, WDR83, MMP19, MSH2, SEPTIN9, NCAM1, PTGDR2, AKT1, RPSA, HSD11B2, TSC22D1, NPPA, TAB1, TARBP2, ELAVL1, ST3GAL5, MTERF1, KLK13, NOS2, SPINT2, MST1R, CD52,
REG1A, HSPD1, FGF17, ING1, SET, IL13RA2, SLPI, TRPM6, BMAL1, IRS2, ITGA6, AP4M1, TNFRSF1A, COMMD1, CDK2, TMSB4X, GLUD1, AMELX, TCHP, MIR425, CD93, CRIPTO, ILF3, CTSF, STMN3,
NKX3-1, CYBB, CSK, SULF2, PKD1, MBD1, SCNN1G, CREM, VNN1, SLC9A3, ADRB2, TBX3, VIP, ERBB2, ARHGEF7, INHA, EIF2AK4, HIF1A, CD163, FAAH, RARA, FST, BCAS2, REN, BMPR2,
TGFB1, F2R, SPP1, PTHLH, CDKN2A, CD40, SMARCA2, DVL1, ARG2, IL6R, ATF3, EGFL7, NGFR, RAF1, PYCARD, AGTR1, GPSM2, CST3, SLC7A1, CD68, MUC1, MYH9, NME1, HOPX, TUBGCP6,
SLC22A6, RFX3, CCR9, GNA11, S100A9, BRD4, ANXA2, CLCN2, ID1, PKM, MIR1228, FAIM2, ADD1, STC1, PITX2, CCL4, FUT2, TM4SF4, CLDN7, IQSEC1, ALOX15B, IL1RN, CTNNB1, CXCL11, CYP2E1,
GHSR, SERPINA3, EIF5A, SHC1, HHEX, FUT4, GAB2, AMH, ADCYAP1, LOXL2, CBR3, ANGPTL4, MARVELD2, LGALS3, STK11, CADM1, IL19, CLCNKB, ATG5, PRDM1, LGR5, PTPN6, PER1, PRKD3, POLB,
RACGAP1, PCSK9, SMAD5, DDAH1, HNF1A, LSR, ITGB5, STAT5A, HSPA1B, ATP5F1A, CLDN18, PRKAR1A, PSENEN, DSG3, PTCH1, SLC28A3, HIC1, ARRB2, SNCA, SSTR2, CRABP2, TNFRSF10B, RSPO1, PTPRJ, MIR143,
CFAP221, AKR1C3, TRIB3, SLC5A6, PAX2, CCN6, SCNN1A, RPS6KB1, CRISPLD2, STAT1, PRPH2, MIR205, RUNDC3B, ESRP1, DGKZ, NEK2, MIR7-1, MAP3K8, MARCKS, ESPL1, PIEZO1, EPAS1, CEBPB, MIR103A1, CR2,
COL6A6, ATP2A2, TFAP2C, IL18, AMHR2, EMD, CD70, ACP3, PTPA, ACTR2, TLR3, ITGA2, RAB5A, BRD3, IL18BP, OXT, S100P, GSTCD, AMBN, CYTH2, SSUH2, CXCR4, AREG, SIRT1, SLC6A2,
RAD52, CDKN1A, TFF2, SMAD1, IL20, DKK3, NOTCH2, SEPTIN2, BMP7, SPINK9, VIM, YAP1, CXCL14, FGFBP1, CX3CL1, MIR17HG, MS4A1, PIM1, CD1D, LTB4R2, MIR150, OBSCN, C5AR1, RET, HBEGF,
MET, GJB1, IHH, LAMP2, ID2, AQP4, CYP3A4, CD74, PDCD1LG2, BIRC3, SRC, GREM1, FOXQ1, CAV1, WNT7A, PLEKHA7, EREG, GLRX3, PTGER2, RORC, S100A2, KIF5B, SLC3A2, LAPTM4B, PRLR,
RRM2B, WWOX, CYLD, VCP, KRT77, IL21, MIR204, TRIM8, PRG2, CDCP1, MIR424, FLI1, MIRLET7A1, CDKN2B, VEGFA, IL31, COL1A1, PPL, TM4SF5, LLGL1, ACTN3, NECTIN1, CTTN, PTPN1, TRPS1,
JUND, HSP90AA1, ATOH1, FGFR1, EZH2, SERPINB4, ABCC3, TP53, ALOX5, SFRP2, STIM2, C6orf89, ARMS2, CHGA, UCN3, SUGT1, GAST, NOTCH1, CXCR2, MAOA, DNMT1, SGK2, KRT14, ANK3, DKK2,
CCNA2, PI3, TLR2, NR2C2, MAP1LC3B, MCM2, MARK2, FOSL1, PLTP, MIR93, WNT4, MIR186, RALBP1, EGR3, CGB3, RAP1A, MDK, NFKBIE, CTSB, CSE1L, IFNA2, RAB11B, EWSR1, ALOX12, KDM6B,
TMEM97, KRT13, TFRC, FPR1, NMBR, RAP2C, CDC42SE2, HOXB7, KAT2B, PRKCD, GATA6, LIN28A, TRIM33, FOSL2, IL36A, ICOS, JUP, MIR518B, NR1D1, TGFB1I1, ACE2, BHLHE40, WTIP, ALOX15, E2F5,
RGS16, RIGI, BCAR3, CD9, RHOF, HTRA3, AGO1, TRPV4, MTA1, NAB2, CXCL1, NUDT1, ITGB6, MMP17, PRKX, STX1A, GAS6, HAVCR1, ADORA2B, ITGA3, ADAMTS13, SOD3, SLC2A4, ARL2, TRPC6,
TSLP, FCER2, IST1, TNFSF14, NOTCH3, TRPM8, MEG3, HMCN1, STX16, IL17B, TJP1, C3AR1, PECAM1, EIF4B, AIMP2, BCAR1, CCR10, HSD17B2, ST6GAL1, ENPP2, BLTP2, PPM1D, CT45A1, PTGFR, MIR27A,
NIN, MYLK, HLA-DRA, MIR18A, KDR, CD82, ABL1, SERPINB3, EDN3, KLF9, SFTPD, CISH, PIGF, MIR101-1, CXCL9, CD34, RAB11A, FN1, SELENOP, DEFA3, GNAL, SNX18, CD5, CHUK, TXN2,
CBLB, EXOC5, HOXA9, TERT, SPARC, EMP3, INHBB, SLC6A19, RHBDF1, NDUFA13, ETV4, MAGI3, IFRD1, USF2, BCL2L1, PAPPA, SAP30L, TAL2, GUCA2A, MAP2K2, CCL2, SOD2, FAS, BSG, BTN3A2,
WNT5A, LTF, MIR34A, SPDEF, FKBP5, MMP12, SERPINB9, CFTR, DSC2, KDM6A, WEE1, MIR16-1, RASSF8, FYN, PHB1, MIR155, TRPC1, NEWENTRY, SLC25A1, CDC14A, RHBG, ACTA1, CD99, IL23A, HRH4,
DDX5, FXYD3, ATF2, POLQ, CXCL16, CD274, IL36G, C19orf33, EFNA1, EFEMP1, SOS1, HDAC6, IFNG, MIR182, IPO13, CHRM2, MAP3K5, ACACB, FBXW7, BUB1B, HRH1, ZBTB16, MIR15A, GRIN2B, RAD9A,
ATP2A3, CDH4, GPR4, KLK1, CLCA4, ELF3, USP2, SLC34A2, AQP1, TRO, NTSR1, RGS3, POSTN, NR1I2, SP3, A2M, MMP14, COL17A1, LDLRAP1, ODAM, ABCG2, MIR99A, PGLYRP3, HSD17B1, MEOX2,
CASP2, PTK2, PRKCB, ADD3, MIR21, LGALS1, VAV1, ASGR1, RFX1, NIFK, SHH, SCNN1B, CDK1, GCLC, EP300, CASP8AP2, SLC47A2, LCMT2, SLC31A2, EIF4EBP1, CCL20, ADCY1, ESRRA, FOLH1, CGNL1,
ITGB3, S100A11, PHLDA1, TXNIP, SPRY4, ZNF746, CXCL2, RPS6KA1, OGG1, TAAR8, SKIL, MSRB1, MMP28, FASN, APCS, MIR28, SORBS2, PARK7, FAM110C, CDKN3, JAM3, SERPINE1, CAMP, BTRC, MAP2K4,
PHLDB2, SOCS3, CRLF2, ZNF217, GADD45A, COPS5, REG3A, TWIST1, IL18R1, SLC47A1, CD44, MIR122, NR4A2, P2RX2, KMT5A, MIR98, REG3G, MIR210, MYO5A, KCNN4, ARF6, NR1H4, CISD1, CCDC38, GFRA3,
JUN, KCNK6, PLCD1, NUCLEOLIN, FADD, AHR, MIR211, SLC26A3, LPAR1, GBP1, NAMPT, EPPK1, PRKAG1, PAX5, SNAP23, KRT19, CDH17, NFKBIZ, NEDD9, FBF1, NPPB, COL1A2, ABO, GOLPH3, XCR1,
DEFA1, PCDH8, PHLDB1, RBPJ, ITPRID2, NPPC, DDIT3, TIMP3, TAAR1, TNFRSF11B, MID1, HDAC8, HLA-A, SPA17, PKP3, MIR103A2, CXCL10, HSD3B1, HIF3A, GATA4, MMP1, SLC8A1, BAG3, SLC26A9, ADORA2A,
IRF8, MAL, TMPRSS11D, SNAI1, DMBT1, PGR, PAGE4, CYP1B1, PFN1, SFRP1, NOXO1, NPR1, ATG16L1, CCL21, SIM2, PLA2G5, USF1, MAP1LC3A, MBL2, CDK4, EIF4E, EIF3E, FSCN1, CTBP1, IL17A,
TLR7, BPIFA1, RAC1, ADCY3, FGF2, ERBB3, LAMC2, POF1B, HNRNPA1, PRKCE, ESRP2, EPB41L3, NTN1, MCAM, TAAR5, F2RL3, PTPRA, GCG, CCL7, RELL2, PTK7, CLOCK, HGF, DDR1, CCR7,
SLC12A2, PTGER3, FBXO11, TICAM1, BTN1A1, CXCL8, CSF1, NLRP3, CNR2, KIF17, PPIA, CASP3, HDAC1, PLA2G1B, TNFSF9, PPARGC1A, SLC22A2, EPHA2, ZFP36, GPR32, UMOD, SQSTM1, STIM1, PARP1, PARD3,
WNT9A, ALB, AZGP1, RNF144B, CDT1, MYO18A, TOP2A, EGLN2, TIMP1, SLC41A1, F2RL1, AIFM1, LIF, IGFBP1, PSMB11, MIR126, CHI3L1, WDR77, S100A4, AHNAK, MIR485, WWC1, NCSTN, DEFB4A, VILL,
MIR141, YBX1, ST6GALNAC6, FGF7, KRT4, WT1, STX2, PAX6, SLC52A3, ATP1A1, EHF, MMP3, TNFSF11, TGFBR1, TNFRSF8, HOXA10, MYD88, CBR1, SRPK1, LAMA5, IDO1, TRPC3, GPX3, IL17C, MIR300,
P2RY12, KCNQ1, SLC23A2, PLD1, TCF7L2, MTOR, ZFHX3, USP14, CXCL13, TFF1, SRSF1, RAI14, MMP26, FGF10, PTX3, CX3CR1, INSR, CKS1B, ARSB, IRF3, SEPTIN6, ATP7B, KIF23, SPTAN1, ATP2B2,
CEACAM3, CSNK1A1, PTGES2, MAPK8IP3, BPI, SULT1E1, RDX, HOXD10, SNX9, CDC42, PRKCI, BCL2L11, AIRE, PTPN12, ABCA3, ATM, PAK1, SLC15A1, SERPINF1, UCN, CHRNA7, FLOT1, STAT3, MCPH1, SULT2B1,
PATJ, KRT20, BRCA1, ROCK1, GSTA1, ECT2, MIR382, FOS, SLC36A3, TGFBR2, CRHR2, TNFRSF14, PCMT1, CAMK4, SHANK2, CCR2, LMO4, AFDN, PPARA, P2RX4, PPP1R2, SFTPA1, EFNB2, FH, MGMT,
LZTFL1, TFPI, IL25, MIR519A2, HOXA1, OSM, MIR335, SMO, COMMD5, GFER, CHD5, ERCC3

Set: epithelial
